# protein folding chaperone complex

Organism: Bos taurus
Source: Gene Ontology annotations
Aspect: cellular component
Evidence codes: IBA biological aspect of ancestor; IEA electronic annotation; ISS sequence or structural similarity

A protein complex required for the non-covalent folding or unfolding, maturation, stabilization or assembly or disassembly of macromolecular structures. Usually active during or immediately after completion of translation. Many chaperone complexes contain heat shock proteins.

Genes annotated directly (5):
- CCDC47 (coiled-coil domain containing 47): part of, IBA; IEA
- CDC37L1 (cell division cycle 37 like 1, HSP90 cochaperone): part of, IBA
- HSF1 (heat shock transcription factor 1): part of, ISS
- HSPB8 (heat shock protein family B (small) member 8): part of, IBA; IEA
- PSMG1 (proteasome assembly chaperone 1): part of, IBA

Genes annotated directly: part of, IEA (15):
- BAG3 (BAG cochaperone 3)
- CDC37 (cell division cycle 37, HSP90 cochaperone)
- DNAAF2 (dynein axonemal assembly factor 2)
- DNAJB11 (DnaJ heat shock protein family (Hsp40) member B11)
- DNAJC2 (DnaJ heat shock protein family (Hsp40) member C2)
- DNAJC9 (DnaJ heat shock protein family (Hsp40) member C9)
- PIH1D2 (PIH1 domain containing 2)
- PSMG3 (proteasome assembly chaperone 3)
- PSMG4 (proteasome assembly chaperone 4)
- PTGES3 (prostaglandin E synthase 3)
- RUVBL1 (RuvB like AAA ATPase 1)
- RUVBL2 (RuvB like AAA ATPase 2)
- SDF2 (stromal cell derived factor 2)
- SDF2L1 (stromal cell derived factor 2 like 1)
- SPAG1 (sperm associated antigen 1)

Further genes annotated to more specific terms (15):
- BBS10 (Bardet-Biedl syndrome 10)
- BBS12 (Bardet-Biedl syndrome 12)
- CCT2 (chaperonin containing TCP1 subunit 2)
- CCT3 (chaperonin containing TCP1 subunit 3)
- CCT4 (chaperonin containing TCP1 subunit 4)
- CCT5 (chaperonin containing TCP1 subunit 5)
- CCT6A (chaperonin containing TCP1 subunit 6A)
- CCT6B (chaperonin containing TCP1 subunit 6B)
- CCT7 (chaperonin containing TCP1 subunit 7)
- CCT8 (chaperonin containing TCP1 subunit 8)
- F1MY24
- G3X861
- HSPD1 (heat shock protein family D (Hsp60) member 1)
- MKKS (MKKS centrosomal shuttling protein)
- TCP1 (t-complex 1)

Identifier: GO:0101031
Parent terms: is a intracellular protein-containing complex
Child terms with annotated genes: chaperonin-containing T-complex (15); HSP90-CDC37 chaperone complex (1)
